Organism: Homo sapiens
Source: TFLink, small-scale evidence

Targets (2):
- CCND1 (cyclin D1): inferred by curator [TRRUST]; PMID 22467868, 29087512
- CDC25A (cell division cycle 25A): inferred by curator [TRRUST]; PMID 22467868, 29087512

Transcription factor: LIN28A (lin-28 RNA binding posttranscriptional regulator A)
